Organism: Mus musculus
Source: Enrichr library MGI Mammalian Phenotype 2017
Set type: genes associated with a phenotype

Genes (63):
- Slc30a4 (solute carrier family 30 (zinc transporter), member 4)
- Hgs (HGF-regulated tyrosine kinase substrate)
- Kcnma1 (potassium large conductance calcium-activated channel, subfamily M, alpha member 1)
- Clic5 (chloride intracellular channel 5)
- Sez6 (seizure related gene 6)
- Tbx10 (T-box 10)
- Nox3 (NADPH oxidase 3)
- Dmrt3 (doublesex and mab-3 related transcription factor 3)
- Grm8 (glutamate receptor, metabotropic 8)
- Wnt1 (WNT family member 1)
- Tnc (tenascin C)
- Sox2 (SRY (sex determining region Y)-box 2)
- Atg4b (autophagy related 4B, cysteine peptidase)
- Nrep (neuronal regeneration related protein)
- Arsa (arylsulfatase A)
- Otop1 (otopetrin 1)
- Ap1g1 (adaptor protein complex AP-1, gamma 1 subunit)
- Foxi1 (forkhead box I1)
- Slc6a8 (solute carrier family 6 (neurotransmitter transporter, creatine), member 8)
- Myo15a (myosin XVA)
- Pcdh15 (protocadherin 15)
- S1pr2 (sphingosine-1-phosphate receptor 2)
- Lhfpl5 (lipoma HMGIC fusion partner-like 5)
- Zdhhc17 (zinc finger, DHHC domain containing 17)
- Wfs1 (wolframin ER transmembrane glycoprotein)
- Myo7a (myosin VIIA)
- Kcna1 (potassium voltage-gated channel, shaker-related subfamily, member 1)
- Slc26a4 (solute carrier family 26, member 4)
- Atp2b2 (ATPase, Ca++ transporting, plasma membrane 2)
- Cdh23 (cadherin related 23 (otocadherin))
- Ndufs4 (NADH:ubiquinone oxidoreductase core subunit S4)
- Ptprd (protein tyrosine phosphatase receptor type D)
- Hcn2 (hyperpolarization-activated, cyclic nucleotide-gated K+ 2)
- Tmprss3 (transmembrane protease, serine 3)
- Ush1g (USH1 protein network component sans)
- Grxcr1 (glutaredoxin, cysteine rich 1)
- Otog (otogelin)
- Gabrb3 (GABRB3, gamma-aminobutyric acid type A receptor subunit beta 3)
- Pah (phenylalanine hydroxylase)
- Chd7 (chromodomain helicase DNA binding protein 7)
- Cacna1a (calcium channel, voltage-dependent, P/Q type, alpha 1A subunit)
- Lyst (lysosomal trafficking regulator)
- Kcnq1 (potassium voltage-gated channel, subfamily Q, member 1)
- Mpz (myelin protein zero)
- Ush1c (USH1 protein network component harmonin)
- Pou3f4 (POU domain, class 3, transcription factor 4)
- Myo6 (myosin VI)
- Espn (espin)
- Pou4f3 (POU domain, class 4, transcription factor 3)
- App (amyloid beta precursor protein)
- Bloc1s6 (biogenesis of lysosomal organelles complex-1, subunit 6, pallidin)
- Dscam (DS cell adhesion molecule)
- Dbnl (drebrin-like)
- Mcoln3 (mucolipin 3)
- Spred1 (sprouty protein with EVH-1 domain 1, related sequence)
- Cntnap1 (contactin associated protein-like 1)
- Lama4 (laminin, alpha 4)
- Cacng2 (calcium channel, voltage-dependent, gamma subunit 2)
- Lsamp (limbic system-associated membrane protein)
- Dock3 (dedicator of cyto-kinesis 3)
- Cyba (cytochrome b-245, alpha polypeptide)
- Glrb (glycine receptor, beta subunit)
- Whrn (whirlin)

Gene list: MP:0001522 impaired swimming
